# jejunum (part 1 of 3)

Organism: Sus scrofa
Source: TISSUES (Jensen lab), experiments channel; confidence from 1 to 5
Aspect: BrendaTissueOBO

The section of the small intestine that comprises the first two fifths beyond the duodenum and that is larger, thicker-walled, and more vascular and has more circular folds than the ileum.

Genes annotated directly: confidence 0, Array (3607):
CCNE2, LOC100157169, ELAPOR1, PIR, PPP5C, THAP7, MNX1, LYSMD4, SLAIN1, ALDOC, PSMC2, FTCD, ZNF629, TIMELESS, AOPEP, SYT1, MON1B, B9D2, SHISA2, SOX21, RRP9, TRMT9B, PKIA, RBM17, NKX6-1,
DNAH12, ANK1, TTC9B, ATOH8, INS, DNAH9, HLTF, LRRK2, SSU72, CDPF1, ZC3H3, PWP1, BMPER, GIPC2, ZFPM2, TAS2R9, C19orf54, IL25, POLB, KIF3C, CEP68, WNT1, XPNPEP3, KLRK1, USP19,
ARID4B, RBM41, SYCE2, SPTA1, PLPP6, TTC23, AGTRAP, ANKRD6, UNKL, ARID5A, PKIB, SGSM1, TMEM145, CTCFL, ATP6V1D, OR1D5, HABP4, NOPCHAP1, ASPH, TMEM237, CSNK1G1, ARHGAP39, LOC100515166, SCNN1A, LAMB2,
POU3F4, LOC100156062, LOC100152206, BACE1, SLC16A12, ARHGAP6, PCID2, AVP, CHDH, COMMD8, SMN1, EFNA5, RASSF10, PRPF4, STAB1, ATP4B, NDC1, MYCL, SELENOO, TAB1, LOC100513011, BLM, ALG5, SPACA4, POGLUT1,
PPEF1, ISOC2, ZBTB26, WNT7A, KCND2, DCX, TUBB2B, THAP5, PDZRN3, BAP1, ATP6V0A4, NSMAF, SARS2, IFN-DELTA-5, TRAPPC13, RNF141, HOMER2, FRMPD2, WDR6, MT1A, F1RYH2_PIG, STARD5, SIT1, ZNF385A, SDHD,
ETHE1, LIN7B, IL18R1, LOC100520401, PRIM2, A0A287BI91_PIG, LRAT, PTCRA, PACSIN1, ZZZ3, TRIB3, CLN6, FTSJ1, LGI1, CHD1L, GRIN3A, BICD2, FOXA2, P3H1, FAM78A, ATP2B4, LDB3, PITX3, TBX15, LHFPL7,
CA11, ITFG2, C2orf73, SERTAD1, GAB3, LOC102158679, NEURL1B, STX4, CYP27A1, MAP1B, TRIM62, AP4E1, CAPN7, CCDC22, ZNF648, LOC100620339, XYLB, TCAF1, RPP30, RABL6, FAM149B1, OSBPL6, NCCRP1, ITGA5, MRPS30,
HMMR, IL17RD, TSC2, CAMK2N1, RASSF1, CCDC12, NFYA, DSN1, LOC110258123, NDUFAF2, AQP7, ESRRG, NEK8, DNAJC6, ADAM12, VAV2, P2RY4, PRICKLE2, MMP16, ABL2, SNAP91, MINDY4, INO80B, SLX4, PALB2,
GPC2, SCLT1, IFFO1, CST7, OR6K6, RCHY1, PPP1R3C, ANKRD46, CRTAC1, FERMT1, SUMF2, CCDC74B, C11orf80, APLP1, CTDP1, CALY, PTPRJ, SELENOK, METTL25, BRAT1, HIPK3, POP4, BARD1, ZNHIT6, TACC3,
CNNM2, BPIFB2, MIR411, LOC100517900, ANKS1A, ATP6V1G2, SFSWAP, ELP1, ZFAND2A, GDAP1L1, TAF13, NOL6, ATXN7L1, RAB13, CHPF, CCDC59, ZNF7, SMC1A, LIPM, CTRL, STK3, SP9, IKBKG, HSPBP1, CADM2,
DENND10, NEK2, F1S9H7_PIG, DDRGK1, AGBL5, DISP3, SESN2, PDGFA, LYPLA2, TIMM10B, EDAR, LOC100739490, OR4K2, CACNB2, HOXB6, PAQR4, TSEN34, MUSK, FGFR1, NTMT1, HSPA13, ITGB5, SOAT2, GRB10, UTP25,
RPUSD1, OR10Z1, ZIC1, LOC100152566, ARID1B, ZUP1, FLOT2, TMEM156, CYB5R3, WDR3, A0A5G2QDW9_PIG, RECQL, TRMU, TIMM22, FASLG, MTAP, SCIMP, OLFML2A, IGSF11, ADAMTS6, GAA, MPP7, OR4K17, ADAP2, CD8B,
PCED1A, ALDH1B1, PLIN2, ROBO4, MIR505, ZNF276, THYN1, CAPG, CTNNBIP1, NUF2, AKIRIN2, C15orf39, MIR218-1, DIXDC1, MAP1LC3A, TTC38, TMEM239, ZER1, SACK1G, EIF2D, MNMIP1, MN1, PNKP, DSPP, FKBPL,
IL18BP, TLR9, KIAA2012, SACK1B, PARPBP, RAB11FIP4, MRPL22, LOC100524737, PLAA, GLI1, HRH1, MYL1, TM6SF1, PCCA, DHX8, HMBS, C12orf49, CAPRIN1, ORC6, GSTM3, LOC100154723, ADAMTS12, ABL1, SLC45A2, UBE2J2,
SYNE2, DCAF13, KLHDC8A, IZUMO1R, P4HA2, MR1, GALNT12, NEFL, DFFB, NUP93, SYNDIG1L, L3MBTL3, TBATA, OTULIN, GPR39, ALAS1, PHKG2, ABI2, MCM3, IMP3, ABT1, EOGT, HINT3, TMEM26, CDH16,
CILP, COMMD2, PRSS56, SDC1, LIMK2, PRELID2, CDC25A, LOC100514860, IGSF9, SLC30A8, MC3R, CALHM2, TLCD3B, KIF2C, AAMDC, TRAPPC2B, DDX55, TRIM7, SALL2, ASB8, EPHA1, ZBTB33, ADORA1, GUCY2D, RUNX2,
DHX57, ITK, A0A5G2RFA1_PIG, PLA2G6, PDYN, SPSB4, RITA1, COL8A1, FOXB1, TNFSF12, WDR11, PTGER3, ABCG1, PTPRD, CACYBP, PRPSAP2, PTPN21, NDUFA5, DSTYK, GRIA1, DHX30, ATP2C2, S100PBP, ICAM3, BLMH,
NKX2-3, HOXC13, PICK1, LOC100153719, GPR15LG, C2CD3, PRND, XRCC3, DMXL1, RAI2, KRT75, DENR, KBTBD7, REPIN1, ICE1, FGF21, MIR184, RPL10L, GPATCH2, DMRTB1, CLMP, CCDC24, MCF2, LIN52, HENMT1,
BLOC1S5, GPR173, METTL25B, SPOUT1, RWDD2A, CRY1, LUC7L, DCBLD1, VMA22, TIPIN, FAM185A, PFDN6, VAMP2, ARMC9, LOC110258963, HAUS7, VILL, CACNA2D1, SLC25A32, ADAM11, PDCL, CLEC7A, MBD1, ZNF184, CEP43,
ZNF250, GNB5, ZNF410, ITGBL1, HBM, G6PC3, LOC100154323, MCHR1, PYM1, ALG6, LOC100510975, POLR1F, NAGPA, PPP1R3G, HK3, TXNL4A, POLM, DOK5, OR10S1, PRRG2, SLC2A11, TIGAR, COP1, ESF1, CRYAB,
PRIMPOL, ADA, CTNNA2, TMEM40, TPT1, SCARF2, CYP4V2, ADAMTS19, ZCCHC4, LRRC4, NOC3L, MRS2, KCNE3, SLC49A3, DENND3, POLDIP2, CP, MYT1L, CNTN4, ORC3, KCTD3, MAP3K13, ANKRD60, ARRDC3, STK33,
ERCC8, SERPINB5, DCLRE1B, KDF1, GMPS, CARS2, K7GLM8_PIG, CBY2, ZNF839, MMD, GALNT11, RFX5, MAML3, LOC100157508, KIZ, FRMD8, PDZD7, NDUFA6, PREPL, LSM11, APOM, STX6, NELFA, A0A287ARF8_PIG, SDR42E1,
A0A287B8J8_PIG, INTS11, INPP1, SMOC1, FBXL18, PRDM12, CXorf38, LOC100516454, LOC100516511, HMX1, CACNA1D, CNTN6, FSTL5, ICE2, CHRNA9, TRIM27, RXYLT1, SMIM19, SLC5A2, TICRR, FAT3, GNRHR2, DCPS, LOC100156904, DCTN3,
SPG21, CCDC66, PPP2R5D, TAC3, MTG1, F1SUX2_PIG, LIMK1, PLPP7, SETD1B, ANGPTL7, BMP6, AFG2A, NIPAL4, CACNG5, TRIM44, PDRG1, IGSF1, B4GALNT1, ADRB1, ZFP92, SLCO1A2, MAB21L2, MT-2B, MAP7D1, SCNM1,
CDC40, SLC24A1, SLC9A7, DNAJC17, LOC100525729, MLX, A0A287BKK9_PIG, TFPI2, BUD23, ERI2, ZNF23, XRCC6, TGDS, CDH6, SLC24A4, FASTKD3, TMCC2, NECTIN1, CCDC33, TFR2, CFAP58, PCGF5, SERPINA5, PASK, RHBDF1,
ASXL3, EIF3M, ZNF174, SEMA3G, TTF1, TPST2, DMAP1, RBM27, DLGAP2, PHF7, CBFA2T3, ENHO, STS-2, RBM14, CNIH1, RANBP3, BMI1, RABGGTA, VTI1B, NRXN2, COL26A1, OMA1, GRM7, LOC100156611, PSD3,
DNAAF5, RHOBTB1, PFKFB1, DNAJC9, CPEB1, IGFALS, MORC3, CUL5, USP5, TMEM101, SMARCC2, TMEM273, RMP64, CAMSAP1, CHST12, AKAP7, SLC25A47, MSRB1, TAC4, LRRC24, RETN, SUN1, TPPP3, MFAP5, BCDIN3D,
EMILIN1, CADM4, PRXL2C, YEATS4, FFAR4, PRKAR1B, LOC100622415, CEP128, SHROOM3, ELMOD3, ELL2, TEX10, LIG4, ING3, ZNF268, CLK3, LAMC3, CLN5, SLC25A13, CNOT10, SHOX2, DLL4, SPHK1, RNF6, SPRYD4,
PRSS22, PRKD1, CELF1, ACKR4, STAG1, EVI5L, INTS2, TLE2, ITGA8, LRATD1, TKTL2, PTPN7, F1RF63_PIG, HMGB3, SIRT7, PLEKHS1, C2orf49, NME2, PKP2, SEMA3C, ARHGAP45, ZAP70, PXDN, IL16, MIR95,
E4F1, IKZF4, PTGER4, GUCY1A1, TENT5B, MIR152, KMT2B, SNX18, MIR744, KLF8, CACNA1E, FAM171A1, ZFP30, CDT1, HELB, PLCD4, RXRG, MIR196A-2, CD59, TBC1D8B, GPC1, PDE1C, TRDN, MAGI1, RTCA,
MEOX2, SIGLEC5, AQP11, IFT43, SFT2D2, TMEM52, RASGEF1B, DNAAF8, PSD, SH3GL2, NUBP2, GNPAT, PITPNM3, GRM1, POLE, MTRR, TGFB1, ZDHHC2, PPP1R9B, SGCA, LANCL1, P2RX7, INA, COX18, ZMAT3,
TLCD1, PLD4, XRCC1, DPP10, KCNK1, RUNX1T1, ZNF76, CRACDL, MIR324, SOST, MAP3K14, PXYLP1, FAM110B, C11orf1, MLC1, DSE, ANKRD33B, PTRH1, TMEM42, PHF8, C5orf15, DNAJC12, EFL1, ENO4, RGS7,
BATF2, GOLT1B, AP5M1, RNF122, FAM131C, NOCT, TRIO, EXD2, STAM, TUBA8, SH3BP5, NCKAP5, FRMD1, ZBTB1, BTBD17, GAS7, SPNS1, CLIP2, CXCR6, GALNT9, CRYBB2, EML3, FBXO4, SUGCT, FRMD4B,
MRPS14, SYT13, PDGFRL, VRK2, DEFB114, THTPA, RNF123, RUSC1, SNX2, ARHGEF39, TNFRSF9, PCGF3, C15H2orf69, SEMA3A, RINT1, RPAP1, DENND2C, INTS6L, RNF222, SYNM, ANKRD42, TBC1D2B, AGAP3, SLC22A15, MB21D2,
UAP1, NOLC1, SPRYD7, LACC1, SEMA3D, AOAH, HMGN3, UBN1, CPSF2, ESRRB, NMNAT2, ENTR1, SGSM3, HMGA2, SNAI2, MCM10, UTP3, BTG3, OR6K3, GPRC6A, SRSF12, FXYD2, PIP4K2B, HSD3B1, SYNC,
AMIGO3, MAST4, NUDT19, ZNF34, IL10RA, F5, FOXF2, XRRA1, COLEC10, LOC100516084, SLC4A3, KAT2A, MARK4, MTFR1L, SMLR1, NARS2, F12, ZNF655, SLC24A2, TLL2, CD244, LOC100738739, SPNS3, BNIP5, GRPR,
METTL5, APOO, LOC110258855, KLHL32, DARS2, TACO1, TSTD2, PVRIG, GARNL3, USP43, LPCAT1, UBXN2A, F1RN91_PIG, FHIP2B, DIPK2B, AAGAB, CLEC19A, SPON1, RPIA, GPR176, A0A287AX26_PIG, TCF23, MED25, SLC11A1, NACAD,
GRIN2A, STRA8, ODAD4, WFDC3, CCN1, SIM1, CARM1, HSD17B7, LOC110259001, MTIF2, SCCPDH, TGFB2, ARF3, HOXA4, ANKMY2, NLN, SERPINB8, R3HCC1L, ASB3, ELP5, FZD7, KLHL14, ADAM22, SYPL2, DOCK9,
NTM, CCDC102A, SCYL3, TARBP2, ZMAT5, CACNA1I, SLC1A7, PODXL, OTOS, LOC100153598, LOC100516631, ACKR3, LOC100152878, ZNF689, CLSPN, STING1, PELI2, LOC100739499, PRSS16, EME1, PTH2, PFDN2, KIFC1, GRAP2, PYCR2,
EBNA1BP2, ISX, HCK, TUBAL3, BAG3, JAM3, LIG1, WDR31, OR6P1, MGRN1, PYROXD2, ZNF787, ZNF830, TMEM63A, FITM2, PCYOX1L, FKBP1B, MRPL24, SNRPF, EIF4ENIF1, MPZL2, TMCC1, MIPEP, SSTR1, ALKBH8,
MTARC1, EIF2AK3, NLRP7, SMAD7, IKBIP, CEP170B, ABCA9, SNX33, STK36, TXNDC17, LOX, LRIF1, SLC26A5, NEURL1, CARD14, GMFG, GPR19, UNC5A, HAS2, MARVELD2, MTHFD2, KCNK6, SPTB, FASTK, ITGB1BP2,
NEURL4, RECQL5, FNDC4, NT5M, JMY, GSTCD, ADAM8, YDJC, ST6GAL2, NCALD, CCDC71, ALDH1L1, AP2S1, NEUROD1, INKA2, ACAD10, PCNP, PCGF6, VPS16, PUS7, TRIM4, SLC25A26, STXBP5, TRIM65, SUGT1,
DGKZ, SEL1L3, GTSF1, DPF1, WDFY3, URB2, NIPAL3, QSOX1, SIK1, ILF3, RUFY4, SLC66A1, HPS1, TAF12, MDFIC, MOGAT2, CA10, MESP1, CGREF1, EML2, PHF10, SYTL5, UBE2O, SFXN2, LOC100524156,
NRL, CTSV, TMEM43, PPIL1, PRF1, CYP2W1, ABCC5, IL34, GFRA2, FANCI, ERICH3, PAX4, DRD2, LOC110258217, TREX2, ZSWIM8, UTP18, ST3GAL5, AAK1, HLA-DOB, BIN2, PMM1, SCARA5, PITRM1, MTCP1,
AFG2B, HOXB5, DACT1, NCAPH2, LRRTM3, ADAM21, A0A5G2RDH0_PIG, CHFR, CD40LG, VPS52, NPAS3, PUS3, METRN, FANCG, LOC100523670, PPM1M, ZSWIM9, SELENOS, WRAP73, LOC100513259, PCSK4, MRPS35, PITX2, TCF15, LSAMP,
SLC35F1, MLKL, SH2D6, AMER1, DACH1, CCN5, NRG3, CYP2C293, GZMM, MDC1, ULK2, KPNA7, HS3ST3A1, ZBTB10, COL9A2, AGTPBP1, NNAT, DIO2, A0A286ZW56_PIG, LOC100153093, KCNH2, PHKA1, SLC29A4, STEAP1, TMEM168,
RAD54L2, TDRKH, LHCGR, CSPG4, MED8, PBX3, RCAN1, RAB29, MAP2K5, TRAPPC11, RAP1GAP, WDR91, BANP, FAM181B, BOK, NCKIPSD, AMBRA1, CHMP1A, IL15, VANGL2, EPHB3, CDIP1, SRM, AEBP1, C5H22orf23,
LOC100512945, BEST4, TBCB, TTI2, HTR3A, CCDC14, CAMKK1, LOC100152428, L2HGDH, EHBP1, GGH, TMEM51, FTH1, CCL3L1, KLHL1, STX11, BHLHA9, USP35, LOC100157017, SNUPN, SERINC4, THAP3, TCHHL1, SNRNP35, ATP10A,
NRAP, SLC30A3, ICMT, NSRP1, SPMI, ZNF182, TRMT1L, A0A287BHN8_PIG, TMEM67, CRELD2, C16orf58, CFAP70, PSMA2, F1S6S2_PIG, WDR19, ISM2, NOP9, DEPDC1B, LOC100523624, LRRCC1, JAG2, CSKMT, PWP2, MMP9, DBH,
SPATA17, ADCY5, LOC396787, RFXANK, UBXN8, LOC100511937, TRPC3, APBB1, ZCRB1, ESM1, EEF2K, TP53BP2, KCNK17, FBXO42, KDM8, KRT25, TNXB, FIBIN, MED12L, TAF3, LOC100622082, MYPOP, DLG3, TBC1D30, BSPRY,
OGN, TGM2, CYP2U1, TSHZ1, SGSM2, HJURP, SEPHS1, SLC35F3, LOC100517771, CD80, LRFN3, KCTD17, TESPA1, SAMD14, MORN4, ACAP1, KCNB1, ERICH1, PEF1, TMEM234, PCLO, P3H3, FZD10, BTC, CDH11,
SPATA20, IYD, WNT4, C13H3orf52, LEMD2, TMTC1, FCER1A, SRGAP1, MCTP2, LOC100158167, SFXN5, PMS2, PCYT1B, SMO, GPC4, CDCA4, FBXO3, PPP1R3B, ARMC7, NRIP3, HES6, SLCO2A1, RPL17-C18orf32, THBS2, CDKAL1,
WDR77, YIF1B, DNAJB12, PANX1, GPR87, BCAS1, OR10A4, GRP, HAUS5, SFXN3, DNAJC14, SACK1D, TRNAU1AP, DBNDD1, FMN2, SCRT1, JAM2, ADAT1, SEC13, BMP1, MYRIP, CLDN14, AIMP2, SEC61A2, TM4SF18,
CCNE1, SYNJ1, ADCY6, C1GALT1C1, NPAT, CCDC9, FGG, DNAJB14, CCN2, SCNN1D, CCDC51, FBXO39, CASD1, SCN7A, FBXO17, PDLIM3, ZNF79, TNFRSF4, SLC68A1, CASS4, GSE1, TMEM151B, SCML4, MRE11, GFRA4,
LOC102165928, PLXNB1, KCNJ3, E2F1, ABHD18, CORO1A, THAP9, MMP23, NEK1, GADD45B, APPBP2, VPREB1, ZNF239, FNDC5, AP4S1, DIS3, TINAGL1, MIR181B-2, ATXN2L, TXLNG, ATOSB, SUMO3, GK5, SUV39H1, MKRN2,
CYB561D1, POLI, RAD17, ONECUT2, PEX13, OSBPL1A, PGLYRP1, TRPC4, SLC9A9, LOC100158011, CBLC, ZPR1, CHADL, LOC100154405, ERMARD, MGME1, KIF22, ZFYVE9, MOCS3, NEK4, CALCRL, LOC100519473, MRPS7, SLITRK6, RBM19,
RBPMS2, PLEKHH2, MTM1, STEAP4, NKX2-8, CD274, HEXIM2, PRICKLE3, STRIP1, TMEM107, SHCBP1, PRR19, WDR47, C14orf119, MIER1, ZC3H4, OSBP2, PYGB, KIAA0513, PRMT7, MRPL46, LEO1, INTS4, KCNMB3, DCP1B,
UBE2B, AXIN2, ZNF740, NIM1K, LOC100151922, SKA1, PCSK2, PDE1B, SNTB2, FBXO6, PHF1, MYH7, ACAD11, GDF2, SH2B1, SLC22A3, BTBD19, RABAC1, LOC100520442, LOC100155823, LOC100157987, ANXA1, THEMIS2, MCCD1, CD2BP2,
PLD2, RFX3, LOC110255232, HSF2BP, SART3, ABCC3, VIPR2, LOC100512976, XPR1, PRRT2, MIR100, RMI1, PFDN5, ZNF274, ATG9B, PGAP3, GALNT5, THG1L, POLE3, EIPR1, CXCL9, TOPORS, ADAMTS5, MATN1, THNSL2,
CRTC2, EDARADD, PAQR6, CEP78, TMPRSS15, PJA1, ADSS2, GPRC5C, ST6GALNAC2, C1orf198, COPZ2, FGD5, PROX1, ABCC1, TOR2A, LOC100623999, PRPF31, NTF4, GPR37L1, ADD2, GHR, SMURF1, EDA, SNAPC1, MTMR4,
PAQR3, XKR4, CNOT6, IQSEC3, ZNF606, TMEM132B, ADGRB2, I3LK97_PIG, PDE10A, LIF, FGFBP1, SMPD1, RGR, RNF217, A0A480RQR3_PIG, SKA3, I3LAX9_PIG, PCDH7, PPP3R1, GTF3C3, ZBTB24, CD101, FOXA1, CTNNBL1, ZFTRAF1,
CDH13, PDZRN4, TAF6L, EXO5, C8orf37, LMBR1L, LNPK, PER1, ANKS3, SFTA2, FBLN2, MCRS1, TMEM151A, SYNGR3, SNTB1, MAGEB18, GFM1, F1RXJ8_PIG, SLC26A2, PHYHD1, TNS4, LOC102158088, POFUT2, IGFBP2, PDE1A,
PLAT, PNPO, CRACR2A, NMRAL1, KLHDC7B, EZH1, ROGDI, CPT2, BTBD8, CROT, ZBTB48, SH2D7, C12orf65, LOC100738412, VAMP1, EPB41L2, PAQR5, TNNI1, EMX2, CGRRF1, RGP1, ASPM, PIK3IP1, IRS4, EDEM2,
CYB5D2, SBSN, BAHD1, RIPK4, SUGP2, PIEZO2, RDH5, GPR68, LOC110259104, TTR, TRAF2, GTF3C6, SLC8A3, DCLRE1A, HS6ST3, TMEM204, LIMS2, FXYD3, ERMAP, POLR1B, MELK, HOXA2, A0A287BRI2_PIG, MST1, RNASEH1,
PYGO1, IL17RC, METTL1, SELENBP1, CYREN, F1RNR1_PIG, TBC1D12, UFSP2, CHMP6, PIGQ, JPH1, TOP3B, KCTD9, PKD2L1, ARHGAP29, ALG14, TCP11L2, LEPROTL1, PTCD3, TAMM41, MTERF2, GPD1, FOXD4, LOC100155138, ISLR,
LETM2, STAT4, NCLN, TP53I13, CCDC137, SPATA18, LOC100518052, TRIM66, FMOD, ENOSF1, WRNIP1, DMRTA2, OSR1, PRMT9, NUDT2, INSYN2A, GDPD5, OSBPL7, NXT1, ADAMTSL4, USP36, PLAU, COL12A1, VDAC1, CRTC3,
REPS2, NMUR2, FES, FBXO40, ZNF215, RRN3, MKRN2OS, TBX19, UTP6, ZNF514, LTV1, TMEM266, LYPD1, PLAG1, RHBDD3, GSS, USP40, NR2F1, GORAB, PTGES3, WDR33, CUX1, ZEB1, DENND5B, TANC1,
GLMN, STX1A, ATRNL1, VPS26C, REM1, ERFE, TINF2, REXO1, TSSK4, VENTX, ADRA2B, LHX8, POLL, SMARCE1, ARL6, POLD1, MAP6, EMID1, BZW2, LRP2, NR5A1, TOMM20L, USP47, PUSL1, SRRD,
LOC100518301, SUMF1, MAPDA, NOL10, DDN, TERF1, DDX24, A0A5G2QZ01_PIG, RNF138, ADAMTSL3, SIDT1, PENK, FOXP2, HOXD3, PRDX4, NMNAT1, DDX20, NGFR, DAXX, AP1G2, ZNF541, SORCS3, GRHL2, RNASEK, FAM114A1,
ZWILCH, FAM178B, MIR214, SOCS7, GPR132, HCRT, LLPH, HSPB9, SLC25A25, MOB4, ZNF792, MCM8, RAB11FIP5, TMEM230, CIAO1, HS3ST5, LMTK1, MIGA1, LRRN2, ADGRG5, C2orf72, MS4A8, PIPOX, HSPBAP1, FXN,
NPLOC4, NUDCD3, BHLHE41, SOX11, KCNIP1, MAP3K12, RAB37, RBMS2, METTL21A, MLLT3, GCKR, OPHN1, AQP5, SCN3A, IGSF5, TBK1, SLC1A3, ETFRF1, USB1, LOC100524388, CXXC5, ZNF451, EEF2KMT, ZNF770, A0A5G2RGZ8_PIG,
ITGAM, UNG, ARL6IP4, CCNYL1, SDAD1, ITGB7, C14H22orf15, DCAF10, CLC, CERT1, FGD2, ZNF572, SPSB3, ARHGAP18, ADAM15, HSF2, LOC110259006, ERO1B, PIN1, CD27, CLDN17, FXR2, THUMPD3, SYNDIG1, VPS11,
HOXB4, ADI1, MYO16, SMCP, TMEM79, LOC100153913, COL14A1, RFFL, GABRD, I3LND9_PIG, CRLS1, THUMPD2, LOC396795, PRSS23, P4HA3, EFCAB7, OASL, NIP7, ATP6V1H, GJD4, KCNQ4, FAM170B, C12orf10, LOC100737816, SLC36A1,
LHX6, ETV1, PARS2, NHLH2, WAP, ACTR6, PRKCG, TPBG, PTGFRN, ATP1B2, BLVRA, KLF9, RARS2, STBD1, TUBGCP5, ABCF1, LOC100516720, METTL6, ANKS6, VPS33A, RBM12B, SDC3, TEDC2, SEC61G, MGAT2,
FAM20C, KLHL13, PGM3, PLSCR4, RBM24, MED27, HDDC2, P2RY12, HMGXB3, PPL, AKT3, TMEM201, CCL21, BPIFA1, KISS1, ZNG1, UTP20, C3H2orf42, UBR3, CDC37L1, NDP, EHF, NIT2, TIMM29, PANK1,
ACTN2, GRAMD2B, FBXO7, DPF3, ZKSCAN8, PIAS4, POMT1, SETD6, TRIM35, CEP89, SP6, HAND1, ERN1, MSMB, SMUG1, RAB11FIP3, NAPB, CRNN, PNPLA8, ZNF365, DYNC2H1, NEGR1, LOC100519710, NFATC2IP, LNX1,
SLC52A3, GPD1L, TREM1, KCTD10, ERCC6, SHPK, CNIH3, PNO1, TSPO2, ESPNL, RHCE, RMDN3, MIRLET7A-1, NCAPG, SETD9, RSRC1, ARHGEF15, DUOX2, INPP4B, ELAVL3, GNB1L, DLEU7, ZNF518A, THAP4, UPB1,
PI16, SHE, CELF6, PTPRU, PRPS2, TSPAN6, TIMM21, LTBP2, SDCCAG8, PCSK6, KIF17, CITED4, LOC100521825, CDK2, NAT8, WNT10B, SKAP1, PCM1, ZBTB37, LPIN1, AMPD3, PRDM6, KY, HID1, TAF4B,
NOB1, TBC1D14, KATNAL1, DIS3L2, DTWD1, GON4L, ATP8B2, BLTP3B, NAPSA, EPG5, PDPN, RANGRF, AMIGO1, AARS2, PEX11A, BUD31, NKX2-4, RASAL1, MYOZ2, TEX2, CPLANE1, NOX1, MLXIPL, LGI3, MRPS27,
LOC100520991, SCAMP5, DTX1, ADAMTS20, IVL, TMEM270, DDX51, WFIKKN2, PCDH15, ARHGEF25, CACNB3, ST6GALNAC1, MDGA1, B3GALT1, IGF2BP1, RRS1, TLR6, FBXL6, MIB2, LOC641352, LOC100153925, PLCG1, GFER, RNF7, SCN2B,
MAPK10, CLDN8, PTPRG, HACL1, WDR45, RNF144B, PKP1, BRINP2, POMT2, FAM117B, PIKFYVE, CAPN9, TEN1, HEBP1, FAM3A, C12orf29, POGLUT3, NSD1, ATG2A, PHLPP1, PTGR2, HTR1E, IFT122, FARP2, DOLK,
OAZ2, DCUN1D4, NECTIN2, BNC2, A0A5G2QGQ9_PIG, ODF2L, FAM117A, ATP5ME, GINS2, IL7, STARD10, AKAP12, LRRC8C, FOXI2, BEST1, TJAP1, ZNF26, OSGEPL1, SLC4A1AP, MIR9-1, PTGR1, GRK5, ATF5, EFR3B, LOC100124654,
MAP3K20, OSGIN2, AKT1S1, ZBTB2, PHF14, STX2, SVEP1, PIK3CD, PALM2AKAP2, LRP8, KMT5A, GPN1, IL18, PPP2R5B, ACOX3, RILPL2, COL4A4, THAP12, ZNF711, PPME1, DUSP28, KIF18B, CHM, TIAM1, RIMKLA,
CALHM6, SLC41A1, NEFH, SPCS1, EMILIN3, TMEM109, VWA1, ZNF536, RASSF5, NPFF, C1RL, ARHGAP24, FECH, DNAAF2, SIRT5, COLGALT2, SMAD6, RPS6KA5, INTS10, PIBF1, IL21R, CD1.1, ITIH4, DYNC1I1, GALP,
MYC, TTC7A, ANAPC7, MINDY1, ACOX2, RIC8B, FAM234B, SLA, F1RI37_PIG, CEP290, TAF8, FIGLA, VWA2, RPA1, LRRC63, F1RHG2_PIG, GGTA1, PAMR1, B4GAT1, SLC25A20, LOC100512926, AK8, SLFNL1, SGK3, FNTB,
STXBP1, ADAMTS8, USPL1, LOC110258722, IL12A, KCNQ5, FBXO22, P2RY1, GALNT18, NFRKB, TST, CIDEA, BNIP1, ssc-miR-365-3p, OLIG1, POLR3F, GAREM2, MPI, CHGB, ADAMTS2, LRP11, PHKB, LIMCH1, H2AC1, GSTZ1,
SEC14L5, SCAF1, ATG14, PPFIBP2, FBLIM1, NMUR1, CNP, LOC100512549, KIF21A, NTHL1, MREG, ACTR3B, CPNE4, DHTKD1, WDR35, TELO2, PLXND1, TRAF3IP2, ZNF423, BTN1A1, NDOR1, NSMCE4A, ANAPC5, SASS6, GGPS1,
MMP7, GLI4, PDP2, DPM2, TRIM3, GCC2, SCN1B, SFT2D3, C19orf12, TRMT13, USP49, CD200R1, NEURL3, QRFP, PAK3, GTF2H2C, KLHL20, GRK7, RBPMS, IL1R1, AKIP1, POLR3E, ECD, ADGRF5, COMMD3,
UNCX, TSPAN12, GCC1, LOC100525346, GATAD1, EIF2B3, SCO2, DSG1, NDC80, TTC1, CHRD, LOC100518330, LOC110262260, SYTL1, SMARCAL1, MAGOHB, DEFB1, CUTC, TEX44, XYLT2, RBM15B, SELENOM, LOC100513800, HSD11B2, MND1,
CCDC80, EGLN2, TFIP11, CCR10, THBD, ARHGEF11, RNF135, THEMIS, GASK1A, RADIL, GLE1, ZSWIM5, MTOR, LHX2, USF2, LOC102165149, TCAP, TMEM129, GPR180, FAM199X, NKX2-1, CCDC61, LMX1B, AKT2, INTS7,
LOC100525053, FBXO25, PLP1, C6H19orf18, SFTPD, NOXA1, SLA-DOA, CLEC11A, LOC100514986, IDO1, TRIM41, ABHD4, TBC1D15, INO80E, MOB3C, C3orf67, TRAF7, MGAT5B, HPRT1, CLCF1, SGF29, YBX2, PHTF1, MYH7B, LOC100737912,
GGA3, PLCXD3, CBX8, NGDN, RASSF6, FGF23, BICRA, CIB2, ITGA9, ZNF395, LOC100525350, KCTD1, C9orf72, GNL1, TOMM40, MCPH1, CA9, SLC28A3, FAM177B, KRT15, TBC1D31, TRAIP, SIGLEC15, ENTREP1, SUPT6H,
SORCS2, JPH2, TOR4A, TSR2, GIGYF2, ANGPTL2, SAMD5, BCCIP, LOC100520757, SLC66A2, TRPV5, NCF4, EIF4E2, ZNF436, AP1AR, LOXL4, PHACTR2, MIR146B, F1S6W1_PIG, ZNF134, F1RJ99_PIG, OR51C1P, RWDD1, JADE3, ADRA1B,
PCMT1, KBTBD8, NOC4L, CFAP97, COL13A1, RNF40, HIRIP3, LOC110255217, CDKL5, MRPS18B, SKOR2, LOC100737069, PUS7L, OBI1, ORAI2, CECR2, PCP4L1, NOSTRIN, CSF3, PLCB2, ARL2BP, AWAT2, LRIG3, NEU1, TRIM68,
A0A5G2QKY7_PIG, FLRT2, MRPS25, F1S975_PIG, LOC100512873, IGFBP6, COL4A6, SOAT1, DDX31, NUDT13, ADPGK, EPHA7, SPATA3, C4orf46, C4H1orf52, VCF1, AGMO, GATA4, IFNAR2, ST6GALNAC6, CAMK1, SLC27A2, ATP6V1C1, SCUBE3, CDON,
PLEKHG6, BORCS5, SPRTN, PIAS3, TBC1D2, NOAZFP, CEACAM16, ALDH1L2, ISCA2, KCTD12, WDCP, GEMIN5, CALCR, MAN1C1, LOC100523420, XIRP2, AMFR, RNF151, SVOP, ANXA8, DPH5, RAB26, LOC100620521, PEBP4, LCMT2,
HSF1, TGS1, C5orf34, FJX1, ALG12, CENPP, ADGRL4, FAM81A, SLC2A6, EXOC3L4, PKDCC, MDFI, WNT9B, DIS3L, MIR1285, PEG3, NPRL3, KLHDC7A, NSUN5, RASEF, P2RX6, NCOA7, C17orf78, CAP2, MTERF1,
KYAT1, CORO2B, RPL22L1, PMEPA1, APLF, DBF4, DCLRE1C, COL17A1, ANAPC15, POLR2H, GTF3C1, PRRC2B, PDIA5, DCLK2, LOC100737988, ENG, KLHL33, NR4A1, TRNT1, TXNRD2, TTLL3, WNT5B, CC2D2A, GPATCH1, LARS2,
KIRREL3, CABCOCO1, SACK1F, I3LQ36_PIG, ZC3H12C, RIMS2, CELA1, CCDC107, SPRYD3, DNAJA4, IGSF8, CAMSAP2, NSUN4, LEF1, LRRC43, GZMK, PI15, PTCD2, HSDL1, FOXA3, KAZALD1, FAM78B, PDCD7, RPS11, LOC100522551,
UTF1, SYN1, ALOX15B, NPSR1, KLK1, STON2, CLIC2, GUF1, STARD4, AKNA, RPRML, PCGF1, TAMALIN, GLMP, WRAP53, C12H17orf75, GNPDA2, PTPRS, HSD17B1, UNC80, ZNF385B, CCDC60, ARL10, SLC38A10, AK1,
FLYWCH1, FHL2, SOHLH1, MSI1, MIR181C, DNAJB5, ZNF582, MVK, SOCS5, CEP57, MINDY3, C7orf50, GNL3, ALOX5AP, CHRAC1, DGUOK, TLNRD1, FGF8, MIR98, ABCD1, DDX56, AP4B1, ING1, MAN2A2, POU6F1,
RASL11B, HOXB2, ERCC4, QRFPR, ANKRD11, NAA38, OSGEP, C1QL3, CCL2, PDIA2, DMRT1, FGGY, EEF1E1, ZAN, USP11, EXOSC1, MSANTD2, NAA16, CDC123, ZNF462, FRG1, KIF23, EXOSC3, WLS, HSPA12A,
TMEM213, PSMG4, ZC3HC1, SPTLC3, CAMK1D, CRELD1, HES3, GAS6, DAGLB, KIAA0586, CHD7, NUDT1, DEPDC7, CEP76, SSPN, MIR504, LRRFIP1, GSPT2, FAH, DST, OVOL1, LTN1, NOS1AP, PCDH17, BCAR3,
RAD51, NKX1-2, LOC106507519, TBC1D17, DTX3, SYNJ2, IFT88, MIR99B, CHAF1B, MYCN, PRKDC, GPHN, DYNLT3, OXNAD1, UNC13B, GAREM1, CSTA, BCORL1, KBTBD3, MRPS6, HIBADH, LCN6, CTRB2, IL1B, IL1B2,
ATIC, PLAGL1, TMEM102, NPM3, DHX29, SLC35E4, SLC7A1, CD93, EPDR1, DNAJC2, LHX4, INTS13, BLTP2, CEP55, ANAPC10, TGFBR3, A0A5G2QVQ2_PIG, LOC100520329, RPS15, TLN2, GTPBP10, EXOSC2, LIPG, ABCF2, OPRK1,
TSPAN9, ZNF687, PLXDC1, PRPH, GGT5, UPF2, OSBPL10, L3MBTL2, NTPCR, CNTN5, NHSL2, KLF7, KLHL35, HDAC10, ADGRB3, LOC100156107, REEP1, TMEM116, MGAT4C, OXSM, CDC42BPB, LOC106507518, VPS18, IGFBPL1, PLCH2,
PRKN, BEX1, TPRG1L, SMYD1, CKS2, WDR46, DIPK1B, TRIM72, ESRP1, SLC12A9, ADAT2, NPTXR, LOC100736710, NEK3, DOP1B, WDR87, TRAFD1, ENDOD1, GNG14, SCN4A, ALKBH2, XCR1, OTUD7B, MPHOSPH8, SERAC1,
A0A287BDN8_PIG, PRKAA2, LOC110258631, ADAMTS15, JAG1, PLA2G2D, NKIRAS2, UBOX5, SESTD1, B4GALT2, LMF2, IZUMO2, C2CD2, RASA3, MECOM, BOLA3, KLF1, LOC106504545, DENND4B, HAVCR2, ZNF335, SLITRK5, WDR38, USP21, ART1,
TTC5, USP28, COL8A2, LAMTOR2, FANCD2, ABCA3, ATR, NSUN3, HLX, UBE2G2, HSPG2, MMP24, PCDH9, ZNF322, HOXA13, BRPF3, ZNF438, ALG13, UNC13D, EVL, TTC9, QPCTL, RNLS, TGM3, ITIH2,
FLNC, KHDRBS3, GTF2H3, FOXL1, ERCC6L2, ADNP2, KATNIP, FOS, UPK2, MED24, LIFR, SELP, MMRN1, ID4, INF2, MLST8, TAF1A, NTNG1, RPAP3, LAG3, CD38, XPO4, FABP5, HDGFL1, LOC100515784,
CD248, PAPOLG, SBSPON, MDN1, SLC35F6, LOC100522401, TSPAN33, SH3PXD2A, TMEM65, HEYL, FLAD1, PELO, SH3TC2, CCDC126, ST8SIA2, LDLRAD3, CCDC185, TRAF3IP3, ZNF674, LOC100622424, DMXL2, ACOT6, DNTTIP1, RAB36, NID2,
GNB3, BEND4, TLR10, CNKSR3, PWWP3B, APIP, LINS1, KLHDC4, ZBTB6, UBE2QL1, CLCC1, TMTC4, NIN, ENDOV, AEN, CWC22, CADM3, KCNG1, SAG, APOOL, DHRS4, TNF, DUSP3, ARHGAP11A, PPTC7

Identifier: BTO:0000657
Parent terms: part of small intestine
